# IRE1-mediated unfolded protein response

Organism: Homo sapiens
Source: Gene Ontology annotations
Aspect: biological process
Evidence codes: IBA biological aspect of ancestor; IDA direct assay; IEA electronic annotation; IMP mutant phenotype; ISS sequence or structural similarity; TAS traceable author statement

The series of molecular signals mediated by the endoplasmic reticulum stress sensor IRE1 (Inositol-requiring transmembrane kinase/endonuclease). Begins with activation of IRE1 in response to endoplasmic reticulum (ER) stress, and ends with regulation of a downstream cellular process, e.g. transcription. One target of activated IRE1 is the transcription factor HAC1 in yeast, or XBP1 in mammals; IRE1 cleaves an intron of a mRNA coding for HAC1/XBP1 to generate an activated HAC1/XBP1 transcription factor, which controls the up regulation of UPR-related genes. At least in mammals, IRE1 can also signal through additional intracellular pathways including JNK and NF-kappaB.

Genes annotated directly (10):
- DNAJC10 (DnaJ heat shock protein family (Hsp40) member C10): involved in, IBA
- ERN1 (endoplasmic reticulum to nucleus signaling 1): involved in, IDA PMID:11779464; IDA PMID:11779465; IDA PMID:19328063; IMP PMID:28128204; 4 more
- ERN2 (endoplasmic reticulum to nucleus signaling 2): involved in, IBA
- HSPA5 (heat shock protein family A (Hsp70) member 5): involved in, IEA
- PARP16 (poly(ADP-ribose) polymerase family member 16): involved in, IMP (has input ERN1) PMID:23103912
- PTPN1 (protein tyrosine phosphatase non-receptor type 1): involved in, ISS; IEA
- RTCB (RNA 2',3'-cyclic phosphate and 5'-OH ligase): involved in, IMP PMID:25378478; IDA PMID:38493148
- TSLIG1 (tRNA splicing ligase complex subunit 1): involved in, IDA PMID:38493148
- VAPB (VAMP associated protein B and C): involved in, IDA PMID:20940299
- XBP1 (X-box binding protein 1): involved in, IDA PMID:11779464; TAS PMID:22013210; TAS PMID:22934019

Identifier: GO:0036498
Synonyms: endoplasmic reticulum unfolded protein response; IRE1 signaling; IRE1 branch of UPR; UPR signaling by IRE1 stress sensor
Parent terms: is a endoplasmic reticulum unfolded protein response
